MP_HEAD_TILT
Mus musculus, MSigDB 2026.2.Mm, Mammalian Phenotype Ontology

condition in which the portion of the body containing the brain and organs of sight, hearing, taste, and smell lists to the side

Exact source: MP:0005191

Members (45):
Ankfn1, Ap1g1, Ap3d1, Atg4b, Atp6v0a4, Atp6v1b1, Bdnf, Bloc1s4, Bloc1s5, Bloc1s6, Cachd1, Cdh23, Chd7, Cyba, Dnajb9, Dst, Fgf3, Foxi1, Ftl1, Gfi1, Grid2, Hmx2, Kcne1, Lhfpl5, Myo15a,
Myo6, Myo7a, Ndufs4, Neurod1, Nox3, Noxo1, Nptn, Otog, Otop1, Pcdh15, Pjvk, S1pr2, Sele, Selp, Slc12a2, Slc26a4, Srrm4, Tbx1, Tbx10, Tmie
